microRNA set: NCOA2
Species: Homo sapiens
Database: miEAA, NPInter mature

microRNAs (26):
- hsa-miR-1205
- hsa-miR-1231
- hsa-miR-1257
- hsa-miR-125a-3p
- hsa-miR-1286
- hsa-miR-130a-3p
- hsa-miR-141-3p
- hsa-miR-181a-3p
- hsa-miR-181d-5p
- hsa-miR-185-3p
- hsa-miR-18a-3p
- hsa-miR-18b-3p
- hsa-miR-193b-3p
- hsa-miR-200a-3p
- hsa-miR-214-3p
- hsa-miR-23a-3p
- hsa-miR-23b-3p
- hsa-miR-23c
- hsa-miR-339-3p
- hsa-miR-4306
- hsa-miR-4644
- hsa-miR-4735-3p
- hsa-miR-505-3p
- hsa-miR-542-3p
- hsa-miR-550a-5p
- hsa-miR-665
